Organism: Homo sapiens
Source: DSigDB
Evidence: PubChem bioassay activity

Targets (8):
- AHR (aryl hydrocarbon receptor): Potency 5.9557 uM; AhR Potency (uM) 13.3332 uM
- CYP19A1 (cytochrome P450 family 19 subfamily A member 1): Potency 6.6824 uM
- CYP1A2 (cytochrome P450 family 1 subfamily A member 2)
- CYP2D6 (cytochrome P450 family 2 subfamily D member 6 (gene/pseudogene)): Potency 2.5119 uM
- CYP3A4 (cytochrome P450 family 3 subfamily A member 4): Potency 1.5849 uM
- KCNQ1 (potassium voltage-gated channel subfamily Q member 1)
- NR3C1 (nuclear receptor subfamily 3 group C member 1)
- SLC5A7 (solute carrier family 5 member 7)

Compound: IMAZODAN
